Organism: Homo sapiens
Source: miEAA, NPInter mature

microRNAs (2):
hsa-miR-145-3p, hsa-miR-5195-3p

microRNA set: NONHSAG034869
